Phenotype: abolished histone H3-K36 methylation during vegetative growth
Species: Schizosaccharomyces pombe
Database: PomBase single-locus phenotype annotations
Description: A cellular process phenotype observed in the vegetative growth phase of the life cycle in which methylation of lysine at position 36 of histone H3 does not occur.
Identifier: FYPO:0002919
Synonyms: abolished histone H3 K36 methylation during vegetative growth; abolished histone H3K36me during vegetative growth; abolished histone lysine H3 K36 methylation during vegetative growth; histone H3-K36 methylation abolished during vegetative growth; histone H3-K36 methylation absent during vegetative growth
Parent terms: is a abolished histone methylation during vegetative growth; is a abnormal histone H3-K36 methylation during vegetative growth; is a abolished histone H3-K36 methylation
Child terms with annotated genes: abolished histone H3-K36 trimethylation during vegetative growth (1); abolished histone H3-K36 dimethylation at promoter during vegetative growth (1)

Genes whose perturbation gives this phenotype (2):
- set2 (histone lysine H3-K36 methyltransferase Set2): set2delta (deletion, Western blot assay) PMID:30773398; set2delta (deletion, Western blot assay) PMID:16087749
- spt6 (transcription elongation factor Spt6): spt6-1 (partial_amino_acid_deletion, Not assayed or wild type, Western blot assay) PMID:24100010
